GO term: protein-glucosylgalactosylhydroxylysine glucosidase activity
Species: Mus musculus
Database: Gene Ontology annotations
Description: Catalysis of the reaction: H2O + protein alpha-D-glucosyl-1,2-beta-D-galactosyl-L-hydroxylysine = protein beta-D-galactosyl-L-hydroxylysine + beta-D-glucose. The enzyme specifically hydrolyzes glucose from alpha-D-glucosyl- (1->2)-beta-D-galactosyl disaccharide units that are linked to hydroxylysine residues of collagen and collagen-like proteins.
Identifier: GO:0047402
Parent terms: is a glucosidase activity; is a catalytic activity, acting on a protein
Aspect: molecular function
Evidence codes: IBA biological aspect of ancestor; IEA electronic annotation; ISO sequence orthology; ISS sequence or structural similarity

Genes annotated directly (1):
- Pgghg (protein glucosylgalactosylhydroxylysine glucosidase): enables, IEA; ISS; IBA; ISO
